# cell morphogenesis

Organism: Schizosaccharomyces pombe
Source: Gene Ontology annotations
Aspect: biological process
Evidence codes: IBA biological aspect of ancestor; IEA electronic annotation

The developmental process in which the size or shape of a cell is generated and organized.

Genes annotated directly (1):
- mor2 (morphogenesis protein Mor2): involved in, IEA; IBA

Further genes annotated to more specific terms (2):
- eng2 (endo-1,3(4)-beta-glucanase)
- cdc42 (Rho family GTPase Cdc42)

Identifier: GO:0000902
Synonyms: cellular morphogenesis
Parent terms: is a anatomical structure morphogenesis
Child terms with annotated genes: unidimensional cell growth (2)
